Organism: Mus musculus (genes given as human orthologs)
Source: Harmonizome dataset MPO Gene-Phenotype Associations
Set type: phenotype
Association: gene-phenotype associations from phenotyping studies of knockout mice
Measurement: association by various assays depending on phenotype

Genes (13):
PRDM8, BHLHE22, RAD23B, NFKBIZ, CTSV, ATP2B4, CACNA1C, GRHL3, MAPT, KRT76, TMEM79, NDN, BDNF

Gene list: excessive scratching
compulsive scraping of the skin, usually with the nails (Mammalian Phenotype Ontology, MP_0001412)
Link: http://www.informatics.jax.org/searches/Phat.cgi?id=MP:0001412
